Organism: Mus musculus
Source: Alliance of Genome Resources disease annotations
Evidence codes: IEA electronic annotation

Associated genes (1):
- Sec63 (SEC63 homolog, protein translocation regulator): implicated via orthology, IEA based on SEC63 (Hsa)

Disease: polycystic liver disease 2
A liver disease characterized by the presence of multiple liver cysts resulting from structural changes in the biliary tree during development that has material basis in heterozygous mutation in the SEC63 gene on chromosome 6q21.
Identifier: DOID:0060975
Synonyms: PCLD2; polycystic liver disease 2 with or without kidney cysts; SEC63-RELATED CONDITION
Parent terms: is a polycystic liver disease
